Plasmodium falciparum 311: curated Gene Ontology annotations
Source: UniProt-GOA
Evidence codes: ISS sequence or structural similarity

plasma membrane (cellular component, GO:0005886)
- MSP2 (Merozoite surface protein 2): located in, ISS
